# Tropisetron

Organism: Homo sapiens
Source: Enrichr library MAGMA Drugs and Diseases
Set type: genes mapped to variants associated with a trait
Resource: https://github.com/nybell/drugsets/tree/main/DATA/GENESETS

Genes (10):
CYP2D6 CYP3A4 GLRA1 GLRA2 GLRB HTR3A HTR4 IL2 JUN SLC22A1
